# Senior-Loken syndrome

Organism: Mus musculus
Source: Rat Genome Database disease ontology annotations
Evidence codes: IAGP association of genotype and phenotype; ISO sequence orthology

A syndrome characterized by progressive wasting of the filtering unit of the kidney (nephronophthisis), with or without medullary cystic renal disease, and progressive eye disease.

Genes annotated directly (7):
- Cep164 (centrosomal protein 164): ISO from ClinVar PMID:16199547
- Iqcb1 (IQ calmodulin-binding motif containing 1): ISO from ClinVar
- Nphp1 (nephronophthisis 1 (juvenile) homolog (human)): ISO from CTD; ISO from ClinVar PMID:10620543
- Sdccag8 (serologically defined colon cancer antigen 8): ISO from ClinVar
- Tmem218 (transmembrane protein 218): IAGP from MouseDO
- Ttc21b (tetratricopeptide repeat domain 21B): ISO from ClinVar PMID:25741868
- Wdr19 (WD repeat domain 19): ISO from ClinVar PMID:16199547; ISO PMID:23683095

Further genes annotated to more specific terms (4):
Ift54, Nphp4, Ddhd2, Cep290

Identifier: DOID:0050576
Synonyms: juvenile nephronophthisis with Leber amaurosis; renal dysplasia and retinal aplasia; renal dysplasia retinal aplasia; renal-retinal syndrome; Senior-Løken syndrome
Parent terms: is a autosomal recessive disease; is a Leber congenital amaurosis; is a syndrome; is a cystic kidney disease; is a Hereditary Optic Atrophies
Child terms with annotated genes: Senior-Loken syndrome 1 (2); Senior-Loken syndrome 4 (1); Senior-Loken syndrome 5 (1); Senior-Loken syndrome 6 (2); Senior-Loken syndrome 7 (1); Senior-Loken syndrome 8 (1); Senior-Loken syndrome 9 (1)
